Disease: LADD syndrome
Species: Rattus norvegicus
Database: Rat Genome Database disease ontology annotations
Description: A syndrome that is characterized by defects in the tear-producing lacrimal system, ear problems, dental abnormalities, and deformities of the fingers.
Identifier: DOID:0081370
Synonyms: lacrimo-auriculo-dento-digital (LADD) syndrome; lacrimoauriculodentodigital syndrome; LADD; Levy-Hollister syndrome
Parent terms: is a syndactyly; is a lacrimal apparatus disease; is a syndrome; is a Hearing Loss; is a Multiple Abnormalities; is a Tooth Abnormalities
Child terms with annotated genes: lacrimoauriculodentodigital syndrome 1 (3); lacrimoauriculodentodigital syndrome 2 (1); lacrimoauriculodentodigital syndrome 3 (1)
Evidence codes: ISO sequence orthology

Genes annotated directly (3):
- Fgfr2 (fibroblast growth factor receptor 2): ISO from CTD; ISO from ClinVar PMID:10067911
- Fgfr3 (fibroblast growth factor receptor 3): ISO from ClinVar PMID:10
- Fgf10 (fibroblast growth factor 10): ISO from ClinVar PMID:17213838
